APOPT1
Homo sapiens, miEAA, NPInter mature

microRNAs (8):
hsa-miR-106a-3p, hsa-miR-106b-3p, hsa-miR-20b-3p, hsa-miR-379-3p, hsa-miR-412-3p, hsa-miR-519d-3p, hsa-miR-526b-3p, hsa-miR-93-3p
